Organism: Homo sapiens
Source: miEAA, miRTarBase mature

microRNAs (12):
- hsa-miR-8084
- hsa-miR-3922-5p
- hsa-miR-4719
- hsa-miR-7162-3p
- hsa-miR-6745
- hsa-miR-873-5p
- hsa-miR-4684-5p
- hsa-miR-363-5p
- hsa-miR-28-3p
- hsa-miR-6078
- hsa-miR-544b
- hsa-miR-3165

microRNA set: TARP
